# hindlimb muscle

Organism: Mus musculus
Source: Alliance of Genome Resources curated wild-type expression
Aspect: anatomical structure
Further genes annotated only to more specific terms: 600

Genes expressed here (105):
- 2310065F04Rik (RIKEN cDNA 2310065F04 gene): (TS28, RT-PCR) PMID:32960481; (TS26, RT-PCR) PMID:32960481; 1 more
- Ablim2 (actin-binding LIM protein 2): (TS28, immunohistochemistry) PMID:17194709
- Abra (actin-binding Rho activating protein): (TS28, immunohistochemistry) PMID:17194709
- Actc1 (actin, alpha, cardiac muscle 1): (TS26, RNA in situ) PMID:18816853
- Actn3 (actinin alpha 3): (TS25, RT-PCR) PMID:27184118
- Adamts1 (ADAM metallopeptidase with thrombospondin type 1 motif 1): (TS22, RT-PCR) PMID:23233679; (TS23, RT-PCR) PMID:23233679; 3 more
- Adamts15 (ADAM metallopeptidase with thrombospondin type 1 motif 15): (TS27, RT-PCR) PMID:23233679; (TS28, RT-PCR) PMID:23233679; 3 more
- Adamts4 (ADAM metallopeptidase with thrombospondin type 1 motif 4): (TS23, RT-PCR) PMID:23233679; (TS21, RT-PCR) PMID:23233679; 3 more
- Adamts5 (ADAM metallopeptidase with thrombospondin type 1 motif 5): (TS23, RT-PCR) PMID:23233679; (TS27, RT-PCR) PMID:23233679; 3 more
- Ahi1 (Abelson helper integration site 1): (TS26, immunohistochemistry) PMID:30695685
- Aldh3a1 (aldehyde dehydrogenase family 3, subfamily A1): (TS28, RT-PCR) PMID:27418600
- Alkbh1 (alkB homolog 1, histone H2A dioxygenase): (TS21, RT-PCR) PMID:33529710; (TS21, western) PMID:33529710
- Ano5 (anoctamin 5): (TS22, RNA in situ) PMID:17418107
- Arx (aristaless related homeobox): (TS24, knock-in reporter) PMID:17932502; (TS28, knock-in reporter) PMID:17932502
- Ash1l (ASH1 like histone lysine methyltransferase): (TS26, western) PMID:30487570; (TS27, RT-PCR) PMID:30487570; 3 more
- Atp2a1 (ATPase, Ca++ transporting, cardiac muscle, fast twitch 1): (TS26, RT-PCR) PMID:22140091; (TS27, RT-PCR) PMID:22140091; 2 more
- Cacna1s (calcium channel, voltage-dependent, L type, alpha 1S subunit): (TS26, RT-PCR) PMID:23818578; (TS26, RT-PCR) PMID:22140091; 3 more
- Cacnb1 (calcium channel, voltage-dependent, beta 1 subunit): (TS26, RT-PCR) PMID:23818578
- Cdkn1a (cyclin dependent kinase inhibitor 1A): (TS24, western) PMID:21683695
- Cdon (cell adhesion associated, oncogene regulated): (TS26, RT-PCR) PMID:30487570; (TS28, RT-PCR) PMID:30487570; 3 more
- Chrng (cholinergic receptor, nicotinic, gamma polypeptide): (TS28, RT-PCR) PMID:27418600
- Col25a1 (collagen, type XXV, alpha 1): (TS25, RT-PCR) PMID:36347940; (TS21, RT-PCR) PMID:36347940; 2 more
- Cox4i1 (cytochrome c oxidase subunit 4I1): (TS26, immunohistochemistry) PMID:37042948
- Cryab (crystallin, alpha B): (TS24, RNA in situ) PMID:8989522
- Egr3 (early growth response 3): (TS23, immunohistochemistry) PMID:12741988
- Eras (ES cell-expressed Ras): (TS28, RT-PCR) PMID:28117393
- Gap43 (growth associated protein 43): (TS22, immunohistochemistry) PMID:11988168; (TS21, immunohistochemistry) PMID:11988168
- Gas2 (growth arrest specific 2): (TS22, immunohistochemistry) PMID:10049561; (TS21, immunohistochemistry) PMID:10049561
- Gpnmb (glycoprotein (transmembrane) nmb): (TS28, RT-PCR) PMID:27418600
- Gsc (goosecoid homeobox): (TS22, RNA in situ) PMID:9566956
- Hjv (hemojuvelin BMP co-receptor): (TS25, RNA in situ) PMID:14749425
- Hmcn1 (hemicentin 1): (TS22, RNA in situ) PMID:34504132
- Hmcn2 (hemicentin 2): (TS22, RNA in situ) PMID:34504132
- Hras (Hras proto-oncogene, GTPase): (TS28, RT-PCR) PMID:28117393; (TS24, RT-PCR) PMID:28117393; 2 more
- Hspb1 (heat shock protein family B (small) member 1): (TS28, RT-PCR) PMID:27418600
- Impa1 (inositol (myo)-1(or 4)-monophosphatase 1): (TS28, western) PMID:23205734
- Impa2 (inositol monophosphatase 2): (TS28, western) PMID:23205734
- Jph1 (junctophilin 1): (TS22, immunohistochemistry) PMID:12135771; (TS22, western) PMID:11535622; 7 more
- Jph2 (junctophilin 2): (TS27, immunohistochemistry) PMID:11535622; (TS22, western) PMID:11535622; 8 more
- Kcna1 (potassium voltage-gated channel, shaker-related subfamily, member 1): (TS26, northern) PMID:1383027; (TS27, northern) PMID:1383027; 2 more
- Kcna2 (potassium voltage-gated channel, shaker-related subfamily, member 2): (TS26, northern) PMID:1383027; (TS27, northern) PMID:1383027; 2 more
- Kcna4 (potassium voltage-gated channel, shaker-related subfamily, member 4): (TS24, northern) PMID:1383027; (TS26, northern) PMID:1383027; 2 more
- Kcna5 (potassium voltage-gated channel, shaker-related subfamily, member 5): (TS24, northern) PMID:1383027; (TS27, northern) PMID:1383027; 2 more
- Kcna6 (potassium voltage-gated channel, shaker-related, subfamily, member 6): (TS24, northern) PMID:1383027; (TS28, northern) PMID:1383027; 2 more
- Kcnb1 (potassium voltage gated channel, Shab-related subfamily, member 1): (TS24, northern) PMID:1383027; (TS28, northern) PMID:1383027; 2 more
- Kcnc1 (potassium voltage gated channel, Shaw-related subfamily, member 1): (TS28, northern) PMID:1383027; (TS26, northern) PMID:1383027; 2 more
- Kcnd1 (potassium voltage-gated channel, Shal-related family, member 1): (TS27, northern) PMID:1383027; (TS26, northern) PMID:1383027; 2 more
- Kcne1 (potassium voltage-gated channel, Isk-related subfamily, member 1): (TS26, RT-PCR) PMID:1383027; (TS28, RT-PCR) PMID:1383027; 2 more
- Klhl40 (kelch-like 40): (TS27, western) PMID:25940086; (TS27, RT-PCR) PMID:25940086; 1 more
- Klhl41 (kelch-like 41): (TS27, western) PMID:28826497
- Kras (Kras proto-oncogene, GTPase): (TS27, RT-PCR) PMID:28117393; (TS24, RT-PCR) PMID:28117393; 2 more
- Lgals1 (lectin, galactose binding, soluble 1): (TS28, RT-PCR) PMID:27418600
- Lgals3 (lectin, galactose binding, soluble 3): (TS28, RT-PCR) PMID:27418600
- Lmod3 (leiomodin 3 (fetal)): (TS27, RT-PCR) PMID:28826497; (TS27, western) PMID:28826497
- Mb (myoglobin): (TS25, RT-PCR) PMID:27184118
- Mc1r (melanocortin 1 receptor): (TS25, RNA in situ) PMID:29316344
- Mef2b (myocyte enhancer factor 2B): (TS24, RNA in situ) PMID:8668199; (TS22, RNA in situ) PMID:8668199
- Mef2c (myocyte enhancer factor 2C): (TS25, RT-PCR) PMID:27184118
- Met (met proto-oncogene, receptor tyrosine kinase): (TS21, RNA in situ) PMID:11061428
- Mettl14 (methyltransferase 14, N6-adenosine-methyltransferase subunit): (TS26, western) PMID:34660602; (TS26, RT-PCR) PMID:34660602; 4 more
- Mettl3 (methyltransferase 3, N6-adenosine-methyltransferase complex catalytic subunit): (TS28, western) PMID:34660602; (TS23, western) PMID:34660602; 4 more
- Mstn (myostatin): (TS22, RNA in situ) PMID:9139826; (TS21, RNA in situ) PMID:37047606
- Mtmr1 (myotubularin related protein 1): (TS28, RT-PCR) PMID:12217958; (TS27, RT-PCR) PMID:12217958
- Myh1 (myosin, heavy polypeptide 1, skeletal muscle, adult): (TS27, immunohistochemistry) PMID:26586200; (TS25, RT-PCR) PMID:27184118
- Myh2 (myosin, heavy polypeptide 2, skeletal muscle, adult): (TS25, RT-PCR) PMID:27184118
- Myh3 (myosin, heavy polypeptide 3, skeletal muscle, embryonic): (TS25, RT-PCR) PMID:27184118
- Myh4 (myosin, heavy polypeptide 4, skeletal muscle): (TS27, RT-PCR) PMID:30487570; (TS25, RT-PCR) PMID:27184118; 2 more
- Myh7 (myosin, heavy polypeptide 7, cardiac muscle, beta): (TS28, RT-PCR) PMID:19922871; (TS25, RT-PCR) PMID:27184118; 2 more
- Myh8 (myosin, heavy polypeptide 8, skeletal muscle, perinatal): (TS25, RT-PCR) PMID:27184118
- Mymk (myomaker, myoblast fusion factor): (TS24, RT-PCR) PMID:30487570; (TS27, RT-PCR) PMID:30487570; 1 more
- Myod1 (myogenic differentiation 1): (TS21, RNA in situ) PMID:22987640; (TS21, RNA in situ) PMID:30225906; 4 more
- Myog (myogenin): (TS22, RT-PCR) PMID:23233679; (TS28, RT-PCR) PMID:23233679; 5 more
- Neb (nebulin): (TS27, western) PMID:28826497; (TS27, RT-PCR) PMID:28826497
- Notch1 (notch 1): (TS21, RNA in situ) PMID:15882997
- Notch2 (notch 2): (TS21, RNA in situ) PMID:15882997
- Notch3 (notch 3): (TS21, RNA in situ) PMID:15882997
- Nras (Nras proto-oncogene, GTPase): (TS21, RT-PCR) PMID:28117393; (TS28, RT-PCR) PMID:28117393; 2 more
- Ntf3 (neurotrophin 3): (TS27, RNA in situ) PMID:8764654
- Pcsk6 (proprotein convertase subtilisin/kexin type 6): (TS27, RT-PCR) PMID:23233679; (TS23, RT-PCR) PMID:23233679; 3 more
- Pdgfa (platelet derived growth factor, alpha): (TS22, knock-in reporter) PMID:25166724
- Pmp22 (peripheral myelin protein 22): (TS28, RT-PCR) PMID:27418600
- Ppargc1a (peroxisome proliferative activated receptor, gamma, coactivator 1 alpha): (TS25, RT-PCR) PMID:27184118
- Prkaca (protein kinase, cAMP dependent, catalytic, alpha): (TS22, RNA in situ) PMID:8794865; (TS24, RNA in situ) PMID:8794865
- Ptch1 (patched 1): (TS24, western) PMID:21683695
- Purb (purine rich element binding protein B): (TS28, RT-PCR) PMID:19922871
- Rapsn (receptor-associated protein of the synapse): (TS22, immunohistochemistry) PMID:11988168
- Rnd3 (Rho family GTPase 3): (TS22, knock-in reporter) PMID:21552537
- Ryr1 (ryanodine receptor 1, skeletal muscle): (TS26, RT-PCR) PMID:23818578
- Skil (SKI-like proto-oncogene): (TS22, RNA in situ) PMID:8834472
- Sln (sarcolipin): (TS23, western) PMID:22411552; (TS27, western) PMID:22411552; 1 more
- Sox6 (SRY (sex determining region Y)-box 6): (TS28, RT-PCR) PMID:19922871
- Stac3 (SH3 and cysteine rich domain 3): (TS26, RT-PCR) PMID:23818578; (TS28, knock-in reporter) PMID:23818578
- Stim1 (stromal interaction molecule 1): (TS23, western) PMID:22411552; (TS27, western) PMID:22411552
- Stra6 (stimulated by retinoic acid gene 6): (TS24, RNA in situ) PMID:8792610
- Tbx1 (T-box 1): (TS26, RNA in situ) PMID:18816853
- Tgm2 (transglutaminase 2, C polypeptide): (TS22, RT-PCR) PMID:10825574; (TS26, RT-PCR) PMID:10825574; 8 more
- Tnni1 (troponin I, skeletal, slow 1): (TS28, RT-PCR) PMID:19922871
- Tnni2 (troponin I, skeletal, fast 2): (TS28, RT-PCR) PMID:19922871
- Tnnt1 (troponin T1, skeletal, slow): (TS25, RT-PCR) PMID:27184118
- Tnnt3 (troponin T3, skeletal, fast): (TS25, RT-PCR) PMID:27184118; (TS28, RT-PCR) PMID:19922871
- Vcan (versican): (TS22, RT-PCR) PMID:23233679; (TS21, RT-PCR) PMID:23233679; 5 more
- Wtap (WT1 associating protein): (TS26, RT-PCR) PMID:34660602; (TS23, RT-PCR) PMID:34660602; 4 more
- Yipf5 (Yip1 domain family, member 5): (TS26, RT-PCR) PMID:25208654; (TS28, RT-PCR) PMID:25208654; 3 more
- Yipf7 (Yip1 domain family, member 7): (TS27, western) PMID:25208654; (TS26, western) PMID:25208654; 5 more
- Zfp106 (zinc finger protein 106): (TS28, knock-in reporter) PMID:26604141; (TS28, RT-PCR) PMID:27418600

Identifier: EMAPA:36048
Parent terms: is a limb muscle; part of hindlimb musculature
Child terms with annotated genes: leg muscle (646); foot muscle (10)
